# il25

Organism: Homo sapiens
Source: Harmonizome dataset GeneRIF Biological Term Annotations
Set type: biological term
Association: gene-biological term associations from literature-supported statements describing functions of genes
Measurement: association by literature curation

Interacting selectively and non-covalently with the interleukin-25 receptor. (Gene Ontology, GO_0045521)

Genes (16):
FLG IL17A IL17RA IL17RB IL25 IL33 KLRB1 MAPK14 MAPK8 NFKB1 PTGDR2 SOCS3 STAT6 TGFB1 TNF TSLP
